Organism: Homo sapiens
Source: Harmonizome dataset NURSA Protein Complexes
Set type: protein complex
Association: protein-protein complex associations by identification of protein in complex recovered using IP-MS
Measurement: protein complex by immuno-precipitation followed by mass spectrometry

Genes (81):
EIF4A1 B3GLCT HSPA6 PHGDH PKM TUBB6 TPI1 PFN1 FKBP15 YWHAE ACTG2 TUBA3E STIP1 HSP90AA1 ALDOA RUVBL2 XRCC6 NOP10 LYZ ILKAP TOP2A NCAPH2 MIF PCBP1 TBL1XR1
HELB NDRG1 PGK1 CALML5 ARG1 HSPA5 SMC2 EEF1A1 DDX19B IPO11 DDX39A SNRPD3 HSPA1B ACTG1 GTF2I CCT2 HSPA2 DDX5 CAMK2B NUMA1 DSP ARHGEF10L RFC4 LMNA XIAP
TUBB2A PCBP2 HSPB1 TUBB3 EIF5A ANXA1 EEF1A2 CAMK2G HSPA8 TKT TPD52L2 MAP3K3 TUBB4B EGLN1 HCFC1 HSPA1A HSP90AB1 PTBP1 TUBA4A TUBA1C ENO1 HNRNPU PRDX1 HNRNPK GAPDH
ST13 RBBP4 TUBB PARP1 NACC1 RB1

Gene list: BL4073 (ILKAP)
